# germ cell development variant WBPhenotype:0000812

Organism: Caenorhabditis elegans
Source: WormEnrichr library RNAi Phenotypes WormBase 2018
Set type: genes associated with a phenotype

Genes (153):
ada-2 air-2 alg-1 ark-1 B0280.17 baf-1 bar-1 ben-1 bud-31 C43H6.4 cacn-1 cct-1 cct-3 cdc-25.2 cdc-5L cdk-1 cfim-2 cir-1 cpar-1 cpb-1 cpsf-1 cpsf-4 cus-2 cyl-1 cyn-15
cyn-4 D1046.18 ddx-15 dsc-4 dxbp-1 dyn-1 eif-4A3 elac-2 exos-4.1 F10E9.4 F10E9.5 F20D6.11 F37C12.14 F54D1.6 fbf-1 fbf-2 fos-1 ggtb-1 gld-3 gld-4 gls-1 gsp-1 gut-2 his-24 hrpu-1
hsp-1 hsp-3 hsp-60 ifg-1 ima-3 ints-6 isy-1 K01G5.10 K09C8.2 K09E4.1 klf-3 lam-2 let-49 let-70 let-858 lsm-4 mcm-3 mdt-6 mec-12 meg-1 mlt-2 mog-1 mog-2 mog-4 mog-5
mog-7 mtr-4 ncbp-2 nipi-3 nog-1 pold-2 pop-1 prp-17 prp-18 prp-21 prp-31 prp-39 prp-4 prp-9 rab-18 rack-1 rbm-22 rbm-34 rbmx-2 repo-1 rha-1 rnf-113 rnp-2 rnp-5 rnp-6
rnp-7 rpa-1 rpb-6 rpc-2 rpn-6.1 rpn-7 rps-28 rps-29 sap-49 sas-5 ser-3 sfa-1 sftb-1 sluh-7 smr-1 sna-2 snr-3 snr-4 snr-6 snrp-200 snu-23 snu-66 sod-1 sor-1 spp-1
stip-1 syf-2 T07C4.3 tba-1 tba-2 tba-4 tbb-1 tbb-2 teg-4 tin-9.2 tln-1 tut-2 uaf-1 vbh-1 vit-3 vit-4 vit-5 W03F8.4 Y45F10D.7 Y54E10A.10 Y60A3A.21 Y65B4A.8 Y69H2.17 yars-2 yju-2
ZC434.4 zen-4 ZK899.2
